Organism: Xenopus laevis
Source: Alliance of Genome Resources disease annotations
Evidence codes: IEA electronic annotation

Associated genes (2):
- piezo1.L (piezo-type mechanosensitive ion channel component 1 L homeolog): implicated via orthology, IEA based on PIEZO1 (Hsa)
- piezo1.S (piezo-type mechanosensitive ion channel component 1 S homeolog): implicated via orthology, IEA based on PIEZO1 (Hsa)

Disease: dehydrated hereditary stomatocytosis 1
A dehydrated hereditary stomatocytosis that has material basis in heterozygous mutation in the PIEZO1 gene on chromosome 16q24.3.
Identifier: DOID:0111576
Synonyms: dehydrated hereditary stomatocytosis 1 with or without pseudohyperkalemia and/or perinatal edema; Dehydrated Hereditary Stomatocytosis, Pseudohyperkalemia, and Perinatal Edema; DEHYDRATED HEREDITARY STOMATOCYTOSIS WITH OR WITHOUT PSEUDOHYPERKALEMIA AND/OR PERINATAL EDEMA; dehydrated hereditary stomatocytosis with or without pseudohyperkalemia and-or perinatal edema hemophagocytic lymphohistiocytosis; DHS1; familial pseudohyperkalemia 1, due to red cell leak
Parent terms: is a autosomal dominant disease; is a dehydrated hereditary stomatocytosis; is a Hyperkalemia; is a Hydrops Fetalis
